acid secretion (GO:0046717)
Mus musculus, miEAA, GO Annotations indirect mature

microRNAs (3):
- mmu-let-7d-5p
- mmu-miR-124-3p
- mmu-miR-324-3p
